Organism: Danio rerio
Source: Alliance of Genome Resources disease annotations
Evidence codes: IEA electronic annotation

Associated genes (1):
- dlst (dihydrolipoamide S-succinyltransferase): implicated via orthology, IEA based on DLST (Hsa)

Disease: pheochromocytoma/paraganglioma syndrome 7
A paraganglioma characterized by the development of neuroendocrine neoplasms, known as paragangliomas that has material_basis_in heterozygous mutation in the DLST gene on chromosome 14q24.
Identifier: DOID:0061222
Synonyms: DLST-RELATED CONDITION; Paragangliomas 7; PGL7; PPGL7
Parent terms: is a Hereditary Paraganglioma-Pheochromocytoma Syndromes
